Organism: Homo sapiens
Source: Enrichr library Orphanet Augmented 2021
Set type: genes associated with a disease
Resource: http://www.orphadata.org/

Genes (101):
CLEC7A, TIPE2, CD53, TASL, PARVG, LAPTM5, GIMAP6, PLEK, CD4, CCR1, SIGLEC10, CD300A, HAVCR2, FCGR3A, HK3, LAIR1, SLA, GIMAP8, CYTIP, ITGAX, SAMSN1, IKZF1, SASH3, EVI2A, MYO1F,
C1orf162, LCP2, MNDA, MS4A7, MPEG1, LRRC25, MS4A6A, BIN2, ALOX5AP, CD86, IL12RB1, CD52, GIMAP4, TNFSF8, LILRB2, FGD2, C3AR1, DOK2, RNASE6, LSP1, ITGB2, PSTPIP1, GIMAP5, FYB1, GMFG,
CCL3, NCF1, ARHGAP9, HCK, IGSF6, TAGAP, IL10RA, SPI1, ITGAL, GPR65, ITGAM, MS4A14, LILRB4, NCKAP1L, TNFRSF1B, CYBB, PTPRC, GIMAP7, ARHGAP30, AIF1, JAML, TMEM273, NCF4, LILRB1, FCGR2B,
FGR, GPR183, PIK3R5, LY86, SIGLEC9, CCL4, AOAH, HCST, CCR5, CD84, SIGLEC7, MYO1G, CLEC12A, SLC11A1, CTSS, TYROBP, SNX20, GIMAP1, EVI2B, FGL2, TLR7, LST1, DPEP2, CYTH4, FCER1G,
CD48

Set: Subcutaneous panniculitis-like T-cell lymphoma ORPHA:86884
